Disease: ocular hypotension
Species: Mus musculus
Database: Alliance of Genome Resources disease annotations
Description: Abnormally low intraocular pressure often related to chronic inflammation (uveitis).
Identifier: DOID:790
Synonyms: hypotony of eye; ocular hypotony
Parent terms: is a eye disease
Evidence codes: IEA electronic annotation

Associated genes (1):
- Ace (angiotensin I converting enzyme): implicated via orthology, IEA based on Ace (Rno)
